GO term: negative regulation of translational elongation
Species: Canis lupus familiaris
Database: Gene Ontology annotations
Description: Any process that stops, prevents, or reduces the frequency, rate or extent of translational elongation.
Identifier: GO:0045900
Synonyms: down regulation of translational elongation; down-regulation of translational elongation; downregulation of translational elongation
Parent terms: is a regulation of translational elongation; is a negative regulation of translation
Regulates: negatively regulates translational elongation
Child terms with annotated genes: negative regulation of translational frameshifting (1)
Aspect: biological process
Evidence codes: IEA electronic annotation

Genes annotated directly (1):
- SRP9 (signal recognition particle 9): involved in, IEA

Further genes annotated to more specific terms (1):
SHFL
